Organism: Canis lupus familiaris
Source: Gene Ontology annotations
Aspect: biological process
Evidence codes: ISS sequence or structural similarity

Genes annotated directly (1):
- TIMP1 (TIMP metallopeptidase inhibitor 1): involved in, ISS

GO term: negative regulation of endopeptidase activity
Any process that decreases the frequency, rate or extent of endopeptidase activity, the endohydrolysis of peptide bonds within proteins.
Identifier: GO:0010951
Parent terms: is a negative regulation of peptidase activity; is a regulation of endopeptidase activity
